Amiloride hydrochloride dihydrate
Homo sapiens, DSigDB

Evidence: PubChem bioassay activity

Targets (1):
- CYP1A2 (cytochrome P450 family 1 subfamily A member 2)
